Oryza sativa Japonica Group: curated Gene Ontology annotations (part 13 of 13)
Source: UniProt-GOA
Evidence codes: EXP inferred from experiment; IC inferred by curator; IDA direct assay; IEP expression pattern; IGC genomic context; IGI genetic interaction; IMP mutant phenotype; IPI physical interaction; ISO sequence orthology; ISS sequence or structural similarity; NAS non-traceable author statement; RCA reviewed computational analysis; TAS traceable author statement

protein dimerization activity (molecular function, GO:0046983)
- MADS1: enables, TAS PMID:19820190
- BC1: enables, IDA PMID:27879391
- MADS6: enables, TAS PMID:19820190

protein histidine kinase activity (molecular function, GO:0004673)
- HK6: enables, IDA PMID:22642989
- HK4: enables, IDA PMID:22642989

protein homodimerization activity (molecular function, GO:0042803)
- PIN1B: enables, ISS
- ABI5: enables, IDA PMID:17604002
- PIN3A: enables, ISS
- PIN9: enables, ISS
- PIN2: enables, ISS
- PIN3B: enables, ISS
- PIN1A: enables, ISS
- CRL1: enables, IPI with UniProtKB:Q5UG13 PMID:15960615
- LO9-177: enables, IDA PMID:27879391
- TOP6B: enables, IPI with UniProtKB:Q2QM00 PMID:21637817
- BGLU7: enables, IPI with UniProtKB:Q75I93 PMID:18308333
- WRKY5: enables, IDA PMID:31505875
- PYL9: enables, IDA PMID:24743650
- NAC20: enables, IDA PMID:32989010
- RLI1: enables, IDA (occurs in nucleus) PMID:35640569
- PCF2: enables, IDA PMID:9338963
- DCD1: enables, IDA PMID:37499960
- LOC_Os05g49800: enables, IPI with UniProtKB:Q65XK0 PMID:19362563
- ILI5: enables, IDA PMID:27879391
- PIN5B: enables, ISS
- PIN8: enables, ISS
- PIN1C: enables, ISS
- PYL10: enables, IDA PMID:24743650
- CPX (Oxygen-dependent coproporphyrinogen-III oxidase, chloroplastic): enables, ISS
- MYBS1: enables, IDA PMID:12172034
- NAC26: enables, IDA PMID:32989010
- SWEET1B: enables, IDA PMID:38183427
- BAK1: enables, IPI with UniProtKB:Q6Z4U4 PMID:25266270
- SPO11-4: enables, IPI with UniProtKB:Q2QM00 PMID:21637817
- PIN5C: enables, ISS
- PIN5A: enables, ISS
- SHI1: enables, IDA PMID:30914468
- NAC002: enables, IPI with UniProtKB:Q75HE5 PMID:21337010
- KIN7D: enables, IDA PMID:16751590
- G1L6: enables, IDA PMID:29057928
- BHLH6: enables, IDA PMID:33128314
- PIN1D: enables, ISS
- TBP1: enables, IDA PMID:10811811

protein kinase activity (molecular function, GO:0004672)
- RLCK185: enables, TAS PMID:23498959
- CERK1: enables, IDA PMID:23498959
- BAK1: enables, IDA PMID:25266270
- CR4: enables, IDA PMID:22899082
- GSK2: enables, IDA PMID:27332964
- CRK6: enables, IDA PMID:27176732

protein phosphatase regulator activity (molecular function, GO:0019888)
- B'KAPPA: enables, IDA PMID:31221736

protein sequestering activity (molecular function, GO:0140311)
- TPR1: enables, IPI with UniProtKB:G4MXR2 (has input UniProtKB:G4MXR2; part of positive regulation of pattern recognition receptor signaling pathway; occurs in apoplast) PMID:30610168

protein serine kinase activity (molecular function, GO:0106310)
- CPK18: enables, EXP PMID:25035404
- XA21: enables, ISS
- CERK1: enables, EXP PMID:23498959
- STRK1: enables, EXP PMID:29581216
- CKI1: enables, EXP PMID:14535884
- OSK4: enables, EXP PMID:9870704
- OSK1: enables, EXP PMID:9870704
- WSS1: enables, ISS
- CPK24: enables, EXP PMID:16255173
- SIT1: enables, EXP PMID:24907341
- SIT2: enables, ISS
- CPK20 (Calcium-dependent protein kinase 20): enables, ISS
- OSK3: enables, EXP PMID:9870704
- CPK23: enables, EXP PMID:11910009
- CR4: enables, EXP PMID:22899082
- LECRKS7: enables, EXP PMID:31833176
- SIK1: enables, EXP PMID:20128882

protein serine/threonine kinase activity (molecular function, GO:0004674)
- ETR2: enables, IDA PMID:19417056
- SAPK6: enables, IDA PMID:22301130; enables, IDA PMID:21055780
- MSP1: enables, ISS PMID:12897248
- SAPK2: enables, IDA PMID:22301130

protein serine/threonine phosphatase activity (molecular function, GO:0004722)
- PP2C53: enables, IDA PMID:26491145
- PP2C51: enables, IDA PMID:28000033
- PP2C50: enables, IDA PMID:28827170

protein tyrosine kinase activity (molecular function, GO:0004713)
- STRK1: enables, IDA PMID:29581216

protein-arginine omega-N asymmetric methyltransferase activity (molecular function, GO:0035242)
- PRMT1 (Protein arginine N-methyltransferase 1): enables, ISS
- PRMT3 (Probable protein arginine N-methyltransferase 3): enables, ISS

protein-arginine omega-N monomethyltransferase activity (molecular function, GO:0035241)
- PRMT1: enables, ISS
- PRMT3: enables, ISS

protein-cysteine S-palmitoyltransferase activity (molecular function, GO:0019706)
- DHHC9: enables, IDA (has input UniProtKB:Q7XR88; part of protein targeting to membrane; occurs in endomembrane system) PMID:38180963

protein-disulfide reductase activity (molecular function, GO:0015035)
- TRXM: enables, IDA PMID:18723667
- TRX-X (Thioredoxin X, chloroplastic): enables, IDA PMID:16891402

protein-lysine-acetyltransferase activity (molecular function, GO:0061733)
- LOC_Os02g04490 (Probable histone acetyltransferase HAC-like 1): enables, ISS
- LOC_Os07g43360 (Putative MYST-like histone acetyltransferase 1): enables, ISS
- LOC_Os06g49130 (Probable histone acetyltransferase HAC-like 2): enables, ISS
- HATB (Probable histone acetyltransferase type B catalytic subunit): enables, ISS
- LOC_Os01g14370 (Probable histone acetyltransferase HAC-like 3): enables, ISS
- GCN5: enables, EXP PMID:28487409

protein-ribulosamine 3-kinase activity (molecular function, GO:0102193)
- LOC_Os03g02640 (Protein-ribulosamine 3-kinase, chloroplastic): enables, ISS

prunasin beta-glucosidase activity (molecular function, GO:0050224)
- BGLU7: enables, IDA PMID:14692878

pyridoxal phosphate binding (molecular function, GO:0030170)
- TDC1: enables, IDA PMID:32595985

pyruvate kinase activity (molecular function, GO:0004743)
- LOC_Os11g05110: enables, IDA PMID:21805151

quinolinate synthetase A activity (molecular function, GO:0008987)
- QS (Quinolinate synthase, chloroplastic): enables, ISS

raffinose alpha-galactosidase activity (molecular function, GO:0052692)
- LOC_Os10g35110: enables, EXP PMID:12423882

red chlorophyll catabolite reductase activity (molecular function, GO:0051743)
- RCCR1 (Red chlorophyll catabolite reductase 1, chloroplastic): enables, ISS

salicin transmembrane transporter activity (molecular function, GO:0042950)
- SUT1: enables, IDA PMID:19965875
- SUT5: enables, IDA PMID:19965875

sequence-specific DNA binding (molecular function, GO:0043565)
- EIL2: enables, IDA PMID:19798512
- NIGT1: enables, IDA PMID:23324170
- NAC23: enables, IDA PMID:27872632
- WRKY45-1: enables, IDA PMID:17601827
- Os01g0797600: enables, IDA PMID:21854687; enables, IMP PMID:26307379
- NAC022: enables, IDA PMID:26834774
- ABI5: enables, IDA PMID:17604002; enables, IDA PMID:18236009
- LIC: enables, IDA PMID:22570626
- RLI1: enables, IDA PMID:33316467; enables, IDA PMID:35640569
- MYB3R-2: enables, IDA PMID:19279197
- OSH1: enables, IDA PMID:29915329
- RR22: enables, IDA PMID:22383541
- BZIP12: enables, IDA PMID:20039193
- ASR5: enables, IDA PMID:22676236
- NAC077 (NAC domain-containing protein 77): enables, IDA PMID:18813954
- BZIP46: enables, IDA PMID:21546455
- PCF2: enables, IDA PMID:12000681; enables, IDA PMID:9338963; enables, IDA PMID:24170127
- EIL1A: enables, IDA PMID:30002253
- CWZF7: enables, IDA PMID:31830332
- KIN4A: enables, IDA PMID:21325138
- NAC048: enables, IDA PMID:20632034
- CBT: enables, IDA PMID:16192280
- EIL1B: enables, IDA PMID:19798512; enables, IDA PMID:30002253
- RISBZ1: enables, IDA PMID:15685292
- SHI1: enables, IDA PMID:30914468
- NAC002: enables, IDA PMID:16924117
- EHD2: enables, IDA PMID:18725639
- SPL14: enables, IDA PMID:24170127

serine racemase activity (molecular function, GO:0030378)
- SERR: enables, EXP PMID:19249065; enables, EXP PMID:20564571

serine-type endopeptidase inhibitor activity (molecular function, GO:0004867)
- RAG1: enables, ISS PMID:1376283; enables, ISS PMID:7669811; enables, ISS PMID:7670192
- RA5: enables, ISS PMID:1376283; enables, ISS PMID:7670192; enables, ISS PMID:7669811
- RAG2: enables, ISS PMID:1376283; enables, ISS PMID:7669811; enables, ISS PMID:7670192
- RASI: enables, IDA PMID:1511747; enables, ISS PMID:1511747

shikimate kinase activity (molecular function, GO:0004765)
- SK2: enables, IDA PMID:15891897
- SK1: enables, IDA PMID:15891897
- SK3: enables, IDA PMID:15891897

sialic acid transmembrane transporter activity (molecular function, GO:0015136)
- CSTLP1: enables, IDA PMID:19822337

sialyltransferase activity (molecular function, GO:0008373)
- STLP1: enables, IDA PMID:16452316
- STLP3: enables, IDA PMID:16452316

sigma factor activity (molecular function, GO:0016987)
- SIG5: enables, IDA PMID:17148693
- SIG6: enables, ISS PMID:17148693

signaling receptor inhibitor activity (molecular function, GO:0030547)
- REM4.1: enables, IDA PMID:27424498

silicate transmembrane transporter activity (molecular function, GO:0015115)
- NIP2-1: enables, IDA PMID:16572174

single-stranded DNA binding (molecular function, GO:0003697)
- RAD: enables, IDA PMID:15792960
- DMC1A: enables, IDA PMID:15821864

single-stranded DNA helicase activity (molecular function, GO:0017116)
- DMC1A: enables, IDA PMID:15821864

single-stranded RNA binding (molecular function, GO:0003727)
- RRP46: enables, IDA PMID:20660080

small GTPase binding (molecular function, GO:0031267)
- RAR1: enables, IPI with UniProtKB:Q9SSX0 PMID:18156216

sodium ion transmembrane transporter activity (molecular function, GO:0015081)
- HKT1;3: enables, IDA PMID:19482918
- HKT1;1: enables, IDA PMID:19482918
- HAK2: enables, IDA (occurs in plasma membrane) PMID:21084222
- HKT2;1: enables, IDA PMID:17541409

sodium:proton antiporter activity (molecular function, GO:0015385)
- NHX1: enables, IDA PMID:14988485

spermine oxidase activity (molecular function, GO:0052901)
- PAO3: enables, IDA PMID:21796433
- PAO4: enables, IDA PMID:21796433
- PAO7: enables, IDA PMID:24634478
- PAO1: enables, IDA PMID:24105034
- PAO5: enables, IDA PMID:21796433

sphingolipid C4-monooxygenase activity (molecular function, GO:0102772)
- Os06g0226950: enables, IDA PMID:17609219

sphingolipid delta-4 desaturase activity (molecular function, GO:0042284)
- LOC_Os02g42660 (Sphingolipid delta(4)-desaturase DES1-like): enables, ISS

starch binding (molecular function, GO:2001070)
- FLO6: enables, IDA PMID:24456533

steroid 22S-hydroxylase activity (molecular function, GO:0160191)
- CYP90B2: enables, EXP PMID:16369540

succinate dehydrogenase (quinone) activity (molecular function, GO:0008177)
- SDH1: enables, ISS

sucrose alpha-glucosidase activity (molecular function, GO:0004575)
- CINV1: enables, IMP PMID:18317796
- NIN1: enables, IDA PMID:17086397

sucrose transmembrane transporter activity (molecular function, GO:0008515)
- SWEET14: enables, IDA PMID:22157085
- SWEET11: enables, IDA PMID:22157085

sucrose:proton symporter activity (molecular function, GO:0008506)
- SUT1: enables, IDA PMID:19965875
- SUT5: enables, IDA PMID:19965875

sugar transmembrane transporter activity (molecular function, GO:0051119)
- SWEET7A: enables, ISS PMID:21107422
- SWEET14: enables, ISS PMID:21107422
- SWEET2A: enables, ISS PMID:21107422
- SWEET11: enables, ISS PMID:21107422
- SWEET5: enables, ISS PMID:21107422
- SWEET16: enables, ISS PMID:21107422
- SWEET3B: enables, ISS PMID:21107422
- COPT2: enables, ISS PMID:21107422
- SWEET15: enables, ISS PMID:21107422
- SWEET7E: enables, ISS PMID:21107422
- COPT1: enables, ISS PMID:21107422
- SWEET3A: enables, ISS PMID:21107422
- SWEET12: enables, ISS PMID:21107422
- SWEET7B: enables, ISS PMID:21107422
- SWEET1A: enables, ISS PMID:21107422
- SWEET2B: enables, ISS PMID:21107422
- SWEET1B: enables, IDA (occurs in plasma membrane) PMID:38183427
- SWEET4: enables, ISS PMID:21107422
- SWEET13: enables, ISS PMID:21107422
- SWEET6B: enables, ISS PMID:21107422
- SWEET7D: enables, ISS PMID:21107422
- SWEET7C: enables, ISS PMID:21107422
- SWEET6A: enables, ISS PMID:21107422

superoxide dismutase activity (molecular function, GO:0004784)
- LOC_Os06g05110 (Superoxide dismutase [Fe] 2, chloroplastic): enables, IDA PMID:10192910

syn-copalyl diphosphate synthase activity (molecular function, GO:0051498)
- CPS4 (Syn-copalyl diphosphate synthase, chloroplastic): enables, EXP PMID:15341631; enables, EXP PMID:15255861

syn-pimara-7,15-diene synthase activity (molecular function, GO:0034279)
- KSL4 (9-beta-pimara-7,15-diene synthase, chloroplastic): enables, EXP PMID:15388982; enables, EXP PMID:18366162

tRNA (5-methylaminomethyl-2-thiouridylate)(34)-methyltransferase activity (molecular function, GO:0004808)
- Os05g0511700 (tRNA (mnm(5)s(2)U34)-methyltransferase, chloroplastic): enables, EXP PMID:36762482

tRNA methyltransferase activity (molecular function, GO:0008175)
- TRM13: enables, IDA PMID:28369540

tRNA uridine(34) acetyltransferase activity (molecular function, GO:0106261)
- ELP3 (Elongator complex protein 3): enables, ISS

telomeric repeat DNA binding (molecular function, GO:0042162)
- TBP1: enables, IDA PMID:10811811; enables, IDA PMID:17586654; enables, IDA PMID:19152316

terpene synthase activity (molecular function, GO:0010333)
- KSL2: enables, IDA PMID:25824047

tetraketide alpha-pyrone synthase activity (molecular function, GO:0090439)
- PKS21: enables, IDA PMID:23231646
- PKS10: enables, IDA PMID:28783252

thermospermine oxidase activity (molecular function, GO:1990534)
- PAO3: enables, EXP PMID:21796433
- PAO4: enables, EXP PMID:21796433
- PAO7: enables, EXP PMID:24634478
- PAO1: enables, EXP PMID:24105034
- PAO5: enables, EXP PMID:21796433

thiol oxidase activity (molecular function, GO:0016972)
- ERV1: enables, ISS

thioredoxin-dependent peroxiredoxin activity (molecular function, GO:0140824)
- LOC_Os06g09610 (Peroxiredoxin Q, chloroplastic): enables, ISS
- LOC_Os07g44430: enables, ISS
- BAS1: enables, ISS
- LOC_Os07g44440: enables, ISS

thioredoxin-disulfide reductase (NADPH) activity (molecular function, GO:0004791)
- LOC_Os07g46410: enables, IDA PMID:16891402; enables, IDA PMID:19345687; enables, IDA PMID:15292215

trans-cinnamate 4-monooxygenase activity (molecular function, GO:0016710)
- C4HL (Trans-cinnamate 4-monooxygenase): enables, ISS

trans-cinnamate-CoA ligase activity (molecular function, GO:0106290)
- 4CL3: enables, IDA PMID:21807887; enables, EXP PMID:23246835
- 4CL5: enables, IDA PMID:21807887; enables, EXP PMID:23246835
- 4CL1: enables, IDA PMID:21807887; enables, EXP PMID:23246835
- 4CL2: enables, IDA PMID:21807887; enables, EXP PMID:23246835
- 4CL4: enables, IDA PMID:21807887; enables, EXP PMID:23246835

trans-feruloyl-CoA synthase activity (molecular function, GO:0050563)
- 4CL3: enables, EXP PMID:21807887; enables, EXP PMID:23246835
- 4CL5: enables, EXP PMID:21807887; enables, EXP PMID:23246835
- 4CL1: enables, EXP PMID:21807887; enables, EXP PMID:23246835
- 4CL2: enables, EXP PMID:23246835; enables, EXP PMID:21807887
- 4CL4: enables, EXP PMID:23246835; enables, EXP PMID:21807887

transcription cis-regulatory region binding (molecular function, GO:0000976)
- Os01g0797600: enables, IDA PMID:21854687
- LFL1: enables, IDA PMID:17592727
- AP2-5: enables, IDA PMID:22408071
- TRAB1: enables, IDA PMID:10611387
- IDEF1: enables, IDA PMID:18025467

transcription coactivator activity (molecular function, GO:0003713)
- ADA2: enables, IDA PMID:28487409

transcription factor binding (molecular function, GO:0008134)
- MADS1: enables, TAS PMID:19820190

translation elongation factor binding (molecular function, GO:0061770)
- PETs: enables, ISS

translation initiation factor activity (molecular function, GO:0003743)
- eIF4E: enables, ISS

transmembrane receptor protein serine/threonine kinase activity (molecular function, GO:0004675)
- SIT1: enables, IDA PMID:24907341
- SIT2: enables, ISS PMID:24907341
- SIK1: enables, IDA PMID:20128882

trehalose-phosphatase activity (molecular function, GO:0004805)
- TPP2: enables, IDA PMID:17257172
- TPP1: enables, IDA PMID:17257172

triose-phosphate transmembrane transporter activity (molecular function, GO:0071917)
- PPT3: enables, IDA PMID:17981875

triose-phosphate:phosphate antiporter activity (molecular function, GO:0009670)
- PPT2: enables, IDA PMID:17981875
- PPT1: enables, IDA PMID:17981875

tripeptidyl-peptidase activity (molecular function, GO:0008240)
- TPP2: enables, ISS

tyrosine decarboxylase activity (molecular function, GO:0004837)
- TYDC: enables, IDA PMID:17763868

ubiquinol:oxygen oxidoreductase activity (molecular function, GO:0102721)
- AOX1A (Ubiquinol oxidase 1a, mitochondrial): enables, ISS
- AOX1B (Ubiquinol oxidase 1b, mitochondrial): enables, ISS
- AOX1C: enables, ISS

ubiquitin protein ligase activity (molecular function, GO:0061630)
- HUB2: enables, EXP PMID:26934377; enables, EXP PMID:26143250
- SIRP1: enables, EXP PMID:27118216
- ZFP1 (Probable E3 ubiquitin-protein ligase ZFP1): enables, ISS
- GW2: enables, IDA PMID:17417637
- RING454: enables, EXP PMID:40074903
- SRFP1: enables, EXP PMID:25667045
- PUB24: enables, EXP PMID:30920691
- PRP19: enables, EXP PMID:19825583; enables, ISS
- HUB1: enables, EXP PMID:26143250
- DIS1: enables, IDA PMID:21719639
- TUD1: enables, IDA PMID:24299927
- Os05g0154600 (RING-type domain-containing protein): enables, IDA PMID:23204406
- IPI1: enables, EXP PMID:28298520
- RING455: enables, ISS

ubiquitin-protein transferase activity (molecular function, GO:0004842)
- UBC5B: enables, IDA PMID:12028574
- SPL11: enables, IDA PMID:15377756; enables, IDA PMID:18586868
- PRP19: enables, IDA PMID:19825583
- LOC_Os03g08920: enables, IDA PMID:16186120
- LOC_Os06g34450: enables, IDA PMID:16186120
- PUB57: enables, IDA PMID:19825583
- LOC_Os04g50100: enables, IDA PMID:16186120
- PUB4: enables, IDA PMID:19825583
- EL5.1: enables, IDA PMID:12028574
- PUB12: enables, IDA PMID:19825583
- IPI1: enables, IDA PMID:28298520
- UBC5A: enables, IDA PMID:12028574
- XB3: enables, IDA PMID:17172358
- PUB73: enables, IDA PMID:19825583

urea transmembrane transporter activity (molecular function, GO:0015204)
- DUR3: enables, IMP PMID:22010949

ureidoglycine aminohydrolase activity (molecular function, GO:0071522)
- UGLYAH: enables, IDA PMID:23940254

ureidoglycolate hydrolase activity (molecular function, GO:0004848)
- UAH: enables, IDA PMID:23940254

very-long-chain (3R)-3-hydroxyacyl-CoA dehydratase activity (molecular function, GO:0102158)
- PAS2A (Very-long-chain (3R)-3-hydroxyacyl-CoA dehydratase PASTICCINO 2A): enables, ISS
- PAS2B (Very-long-chain (3R)-3-hydroxyacyl-CoA dehydratase PASTICCINO 2B): enables, ISS

voltage-gated monoatomic anion channel activity (molecular function, GO:0008308)
- OEP21: enables, ISS

xylan O-acetyltransferase activity (molecular function, GO:1990538)
- XOAT14: enables, IDA PMID:29569182
- XOAT13: enables, IDA PMID:29569182
- XOAT4: enables, IDA PMID:29569182
- XOAT3: enables, IDA PMID:29569182
- XOAT1: enables, IDA PMID:29569182
- XOAT12: enables, IDA PMID:29569182
- XOAT5: enables, IDA PMID:29569182
- XOAT8: enables, IDA PMID:29569182
- XOAT2: enables, IDA PMID:29569182
- XOAT9: enables, IDA PMID:29569182
- XOAT10: enables, IDA PMID:29569182
- XOAT7: enables, IDA PMID:29569182
- XOAT6: enables, IDA PMID:29569182
- XOAT11: enables, IDA PMID:29569182

zeaxanthin epoxidase activity (molecular function, GO:0052662)
- ZEP: enables, IMP PMID:11244106

zinc ion binding (molecular function, GO:0008270)
- HDAC10: enables, ISS PMID:32878973
- MT1B: enables, IDA PMID:23385446
- HDAC2: enables, ISS PMID:32878973
- HDAC3: enables, ISS PMID:32878973
- HDAC1: enables, ISS PMID:32878973
- LOC_Os01g09620: enables, IC PMID:16778011
